# the proteolytic pathway involving calcium-dependent proteases

Organism: Rattus norvegicus
Source: Rat Genome Database Pathway Ontology annotations
Evidence codes: IDA direct assay

A protein degradation pathway that involves calcium-dependent proteases  (e.g., calpains) ,

Genes annotated directly (3):
- Cast (calpastatin): IDA PMID:17429681
- Capn2 (calpain 2): IDA PMID:17429681
- Capn1 (calpain 1): IDA PMID:17429681

Identifier: PW:0000183
Parent terms: is a protein degradation pathway
